Organism: Homo sapiens
Source: miEAA, miRTarBase mature

microRNAs (7):
- hsa-let-7a-5p
- hsa-miR-30a-5p
- hsa-miR-30b-5p
- hsa-miR-30c-5p
- hsa-miR-30d-5p
- hsa-miR-30e-5p
- hsa-miR-944

microRNA set: S100PBP
